# L-phenylalanine catabolic process

Organism: Saccharomyces cerevisiae S288C
Source: Gene Ontology annotations
Aspect: biological process
Evidence codes: IDA direct assay; IEA electronic annotation; IGI genetic interaction; RCA reviewed computational analysis

The chemical reactions and pathways resulting in the breakdown of L-phenylalanine.

Genes annotated directly (4):
- ARO10 (phenylpyruvate decarboxylase ARO10): involved in, IGI with PDC6 PMID:12499363; IGI with PDC1 PMID:12499363; IGI with PDC5 PMID:12499363; IDA PMID:12902239; 2 more
- PDC1 (indolepyruvate decarboxylase 1): involved in, IGI with ARO10 PMID:12499363; IGI with PDC6 PMID:12499363; IGI with PDC5 PMID:12499363; IEA; 1 more
- PDC5 (indolepyruvate decarboxylase 5): involved in, IGI with ARO10 PMID:12499363; IGI with PDC6 PMID:12499363; IGI with PDC1 PMID:12499363; IEA; 1 more
- PDC6 (indolepyruvate decarboxylase 6): involved in, IGI with ARO10 PMID:12499363; IGI with PDC1 PMID:12499363; IGI with PDC5 PMID:12499363; IEA; 1 more

Genes annotated directly: involved in, RCA (9):
ADH1 ARO9 HIS5 ADH2 SFA1 ARO8 ADH5 ADH4 ADH3

Identifier: GO:0006559
Synonyms: L-phenylalanine breakdown; L-phenylalanine catabolism; L-phenylalanine degradation
Parent terms: is a amino acid catabolic process; is a aromatic amino acid catabolic process; is a proteinogenic amino acid catabolic process
